Compound: ARSENIC TRIOXIDE
Species: Homo sapiens
Database: DGIdb

Targets (26):
- BDNF (brain derived neurotrophic factor): NCI
- BIRC5 (baculoviral IAP repeat containing 5): NCI
- CCND1 (cyclin D1): TdgClinicalTrial
- CDKN1A (cyclin dependent kinase inhibitor 1A): NCI
- DNMT1 (DNA methyltransferase 1): NCI
- EPO (erythropoietin): NCI
- FAS (Fas cell surface death receptor): NCI
- FGFR1 (fibroblast growth factor receptor 1): NCI
- FLT3 (fms related receptor tyrosine kinase 3): JAX-CKB
- GSTO1 (glutathione S-transferase omega 1): NCI
- HSPA4 (heat shock protein family A (Hsp70) member 4): NCI
- IKBKB (inhibitor of nuclear factor kappa B kinase subunit beta): TTD, TdgClinicalTrial
- IL6 (interleukin 6): NCI
- JUN (Jun proto-oncogene, AP-1 transcription factor subunit): TdgClinicalTrial
- MAPK1 (mitogen-activated protein kinase 1): TdgClinicalTrial
- MAPK10 (mitogen-activated protein kinase 10): NCI
- MAPK3 (mitogen-activated protein kinase 3): TdgClinicalTrial
- MT1A (metallothionein 1A): PharmGKB
- MYCN (MYCN proto-oncogene, bHLH transcription factor): CIViC
- PML (PML nuclear body scaffold): CGI, CIViC, PharmGKB
- RARA (retinoic acid receptor alpha): PharmGKB
- SERPINE1 (serpin family E member 1): NCI
- SMO (smoothened, frizzled class receptor): CIViC
- TERT (telomerase reverse transcriptase): NCI
- TXNRD1 (thioredoxin reductase 1): inhibitor; ChEMBL, TEND, TdgClinicalTrial
- TXNRD2 (thioredoxin reductase 2): DTC
